Epstein-Barr virus Latent membrane protein 1 (EBV LMP1)
Therapeutic Target Database, clinical trial target

Gene: EBV LMP1
Synonyms: Protein p63; P63; Latent membrane protein 1; LMP1; LMP-1; BNLF1
Function: Functions as a constitutively active tumor necrosis factor receptor that induces the activation of several signaling pathways, including those of the NF-kappa-B family. LMP1 signaling leads to up-regulation of antiapoptotic proteins and provide growth signals in latently infected cells. Interacts with host UBE2I and subsequently affects the sumoylation state of several cellular proteins. For example, induces the sumoylation of host IRF7 thereby limiting its transcriptional activity and modulating the activation of innate immune responses. Acts as a CD40 functional homolog to prevent apoptosis of infected B-lymphocytes and drive their proliferation.

Drugs by highest clinical status
Phase 1/2: LMP1-CAR-T cells (car-t-cell-therapy)
Phase 1: LMP-1/LMP-2 CTLs (modulator)
Investigative: Ad5f35-LMPd1-2-transduced autologous dendritic cells
